Organism: Homo sapiens
Source: ChEA3, Enrichr query co-occurrence library
Content: the 300 genes that most often appear with the factor in gene lists submitted for enrichment analysis

Co-occurring genes (298):
TGFB2, CACNG8, CYP20A1, IGF1, LGSN, ZNF609, WDR33, ARL8B, RAP1B, IL6R, REST, VSNL1, LPP, BTG1, ACACA, CSRNP3, PTGIS, DCTPP1, LIN28A, BCL11B, BDH1, ZNF785, NFIB, ESYT2, PPARGC1B,
PTGS1, HAUS3, NDST1, PRELP, MANEAL, MAPK10, ZBTB20, SV2B, SPA17, ASCL1, FBXL20, SLC35F6, NPNT, STOX2, RUNX1, TXNL1, ITM2C, NCOA3, PRKD2, CADM1, FEM1C, HIPK3, TMEM120B, GABRA5, IGF2BP1,
NCMAP, ZNF264, ZNF106, MEX3A, FUT9, P4HB, TTC9, WTAP, ORAI2, PLXND1, ANO4, CCL5, SHISA9, MYRF, GDF15, PRDM16, MRPS7, EGR1, JARID2, THBS1, LPAR1, ZBTB8A, VPS37B, SH3PXD2A, AKT1,
FADS1, SLC24A4, SCAMP1, TIAM1, PHAX, KLF7, FOXD3, EPHA10, DLK1, AK2, TRIM66, SESN3, MAP3K9, TMEM151B, TP63, ELOVL6, L1TD1, RCC2, AGMAT, THRB, MAPK13, LCOR, GARRE1, ABI2, VAV3,
NPAS3, MAPK1, FBXO45, PLIN5, ARHGAP26, CYP4A11, NR3C1, FZD8, TYRO3, FOSL2, ESR1, CPM, RAB3C, YWHAZ, SLC22A5, GATM, MECOM, RAP2B, AGO1, ICOSLG, VPS53, MNT, MXRA7, ADAMTS5, STRN,
GRK2, EIF5AL1, TRAF3, ZFHX3, IP6K1, DDIT4, ERBB3, PGAP3, CHRM3, KAT6B, BACE2, CYP4A22, FN3K, HIVEP3, CYLD, SLC37A2, MDM2, KLF6, ABCG8, KIAA0319L, NYAP2, CD44, RIPOR2, WNT10A, AKT3,
CAMSAP2, PROX1, SFMBT2, MEIS2, CCL22, CACUL1, PTP4A3, GPR37L1, DDN, UGCG, CAMK2N1, SERBP1, MPZL3, RNF157, MEI1, HCLS1, CNTNAP5, UGT2B4, E2F2, BCL7A, BTG2, ATP1A2, SEPHS1, UBN2, CRX,
EDNRA, ISL2, SYT1, AKAP5, ATP8A2, CCBE1, ZBTB47, KLF16, ABHD15, PER2, EPHA4, NPPC, VPS39, SNAI1, UNC5D, KLF2, CLVS2, DGKE, NTRK2, SAMD12, TMEM50B, MICAL2, ZNF74, HHAT, PHACTR4,
ENO1, AAK1, STX1B, TNPO2, NFIC, ACVRL1, STUM, DUXA, CCNT2, RUNX1T1, ZYG11A, USP46, FOXP1, FBXL19, GPAT4, CDH5, PRKAR2A, KAT7, CABP7, TRIB2, VCAN, ZFP91, TIMM8A, ZKSCAN1, RAB15,
E2F1, CPA4, TPM3, GATAD2B, RPRD2, RSBN1, MELTF, SULT1B1, PPM1K, PAIP2B, TMEM41B, E2F3, GALNT18, IFT38, ADCY9, HUNK, NFYA, WNK3, ZNF486, SOCS3, PAX5, CC2D1B, ADGRL3, SLC6A1, PHF12,
NXPH3, CDC6, DDX17, SACK1F, DPYSL3, ARHGEF26, TP73, ST8SIA4, FAM117B, NFASC, SUMO1, DNLZ, IFFO2, APBB2, SRSF9, SBNO1, TAGLN, GRM1, NUS1, TET1, TMEM229B, DNMT3A, MAX, ALDH5A1, SRCAP,
TNRC6B, FSTL1, CCDC80, ZNF708, N4BP2, CPT1A, H3-3B, AFF3, OLFML2A, TNFSF15, PDIK1L, GIGYF1, ZNF638, BCAT1, HOXA3, RPL28, CGNL1, ABCA13, MAP3K3, BAG5, TUBB2A, UBD, ZNF578

Transcription factor: ARGFX (arginine-fifty homeobox)
